MP:0005333 decreased heart rate
Mus musculus, Enrichr library MGI Mammalian Phenotype 2017

Set type: genes associated with a phenotype

Genes (91):
- Cyp27a1 (cytochrome P450, family 27, subfamily a, polypeptide 1)
- Epha3 (Eph receptor A3)
- Itgb3 (integrin beta 3)
- Fbxl16 (F-box and leucine-rich repeat protein 16)
- Hdac2 (histone deacetylase 2)
- Wsb2 (WD repeat and SOCS box-containing 2)
- Th (tyrosine hydroxylase)
- Cacna1c (calcium channel, voltage-dependent, L type, alpha 1C subunit)
- Ffar3 (free fatty acid receptor 3)
- Tead1 (TEA domain family member 1)
- Epas1 (endothelial PAS domain protein 1)
- Ace (angiotensin I converting enzyme)
- Zscan10 (zinc finger and SCAN domain containing 10)
- Ido1 (indoleamine 2,3-dioxygenase 1)
- Cacna1g (calcium channel, voltage-dependent, T type, alpha 1G subunit)
- Slc8a1 (solute carrier family 8 (sodium/calcium exchanger), member 1)
- Ighmbp2 (immunoglobulin mu DNA binding protein 2)
- Tnfrsf17 (tumor necrosis factor receptor superfamily, member 17)
- Mc2r (melanocortin 2 receptor)
- Gnai2 (G protein subunit alpha i2)
- Sh3pxd2b (SH3 and PX domains 2B)
- Ppargc1b (peroxisome proliferative activated receptor, gamma, coactivator 1 beta)
- Irag1 (inositol 1,4,5-triphosphate receptor associated 1)
- Ndufs4 (NADH:ubiquinone oxidoreductase core subunit S4)
- Vegfa (vascular endothelial growth factor A)
- Efna1 (ephrin A1)
- Oplah (5-oxoprolinase (ATP-hydrolysing))
- Thbs1 (thrombospondin 1)
- Scn1a (sodium channel, voltage-gated, type I, alpha)
- Zfpm2 (zinc finger protein, multitype 2)
- Calca (calcitonin/calcitonin-related polypeptide, alpha)
- Tbx3 (T-box 3)
- Arid1a (AT-rich interaction domain 1A)
- Adra1b (adrenergic receptor, alpha 1b)
- Pts (6-pyruvoyl-tetrahydropterin synthase)
- Stk39 (serine/threonine kinase 39)
- Dll1 (delta like canonical Notch ligand 1)
- Clock (clock circadian regulator)
- Pdc (phosducin)
- Bmp10 (bone morphogenetic protein 10)
- Bmal1 (basic helix-loop-helix ARNT like 1)
- Dsp (desmoplakin)
- Rnf10 (ring finger protein 10)
- Mef2a (myocyte enhancer factor 2A)
- Shox2 (SHOX homeobox 2)
- Lepr (leptin receptor)
- Thra (thyroid hormone receptor alpha)
- Hey2 (hairy/enhancer-of-split related with YRPW motif 2)
- Pzp2 (PZP alpha-2-macroglobulin like 2)
- Hcn4 (hyperpolarization-activated, cyclic nucleotide-gated K+ 4)
- Gja1 (gap junction protein, alpha 1)
- Npas2 (neuronal PAS domain protein 2)
- Gbe1 (1,4-alpha-glucan branching enzyme 1)
- Tgfb1 (transforming growth factor, beta 1)
- Nedd4l (neural precursor cell expressed, developmentally down-regulated gene 4-like)
- Cpeb2 (cytoplasmic polyadenylation element binding protein 2)
- Ryr2 (ryanodine receptor 2, cardiac)
- Cacna1d (calcium channel, voltage-dependent, L type, alpha 1D subunit)
- Syne1 (spectrin repeat containing, nuclear envelope 1)
- Klhl40 (kelch-like 40)
- Scn5a (sodium channel, voltage-gated, type V, alpha)
- Adipoq (adiponectin, C1Q and collagen domain containing)
- Cacna2d2 (calcium channel, voltage-dependent, alpha 2/delta subunit 2)
- Pik3cb (phosphatidylinositol-4,5-bisphosphate 3-kinase catalytic subunit beta)
- Ap4e1 (adaptor-related protein complex AP-4, epsilon 1)
- Uhrf2 (ubiquitin-like, containing PHD and RING finger domains 2)
- Acadvl (acyl-Coenzyme A dehydrogenase, very long chain)
- Ntf3 (neurotrophin 3)
- Kcnh2 (potassium voltage-gated channel, subfamily H (eag-related), member 2)
- Braf (B-Raf proto-oncogene, serine/threonine kinase)
- Ddc (dopa decarboxylase)
- Ace2 (angiotensin converting enzyme 2)
- Foxp1 (forkhead box P1)
- Ppargc1a (peroxisome proliferative activated receptor, gamma, coactivator 1 alpha)
- Rxra (retinoid X receptor alpha)
- Scarb1 (scavenger receptor class B, member 1)
- Ptpn11 (protein tyrosine phosphatase, non-receptor type 11)
- Nrg1 (neuregulin 1)
- Smn1 (survival motor neuron 1)
- Kl (klotho)
- Ddah1 (dimethylarginine dimethylaminohydrolase 1)
- Lmna (lamin A)
- Gla (galactosidase, alpha)
- Kcna1 (potassium voltage-gated channel, shaker-related subfamily, member 1)
- Mir1a-2 (microRNA 1a-2)
- Lama4 (laminin, alpha 4)
- Agtr1a (angiotensin II receptor, type 1a)
- Npy1r (neuropeptide Y receptor Y1)
- Casq2 (calsequestrin 2)
- Akap10 (A kinase anchor protein 10)
- Ncor1 (nuclear receptor co-repressor 1)
